ovarian carcinoma
Caenorhabditis elegans, Alliance of Genome Resources disease annotations

An ovarian cancer that has material basis in epithelial tissue and is located in the ovary.

Identifier: DOID:4001
Parent terms: is a malignant ovarian surface epithelial-stromal neoplasm; is a carcinoma
Child terms with annotated genes: ovarian serous carcinoma (6); ovarian clear cell carcinoma (1); ovary adenocarcinoma (2)
Evidence codes: IEA electronic annotation

Associated genes (31):
- mek-2 (Dual specificity mitogen-activated protein kinase kinase mek-2): marker via orthology, IEA based on MAP2K1 (Hsa)
- sma-2 (Dwarfin sma-2;MH2 domain-containing protein): marker via orthology, IEA based on SMAD2 (Hsa)
- cyd-1 (G1/S-specific cyclin-D): implicated via orthology, IEA based on CCND1 (Hsa)
- lip-1 (Dual specificity protein phosphatase lip-1): marker via orthology, IEA based on DUSP1 (Hsa)
- lad-2 (Ig-like domain-containing protein;Neuroglian): implicated via orthology, IEA based on L1CAM (Hsa) | marker via orthology, IEA based on L1CAM (Hsa)
- cav-1 (Caveolin;Caveolin-1): marker via orthology, IEA based on CAV1 (Hsa)
- let-60 (Ras protein let-60): implicated via orthology, IEA based on Ras85D (Dme)
- akt-1 (Serine/threonine-protein kinase akt-1): implicated via orthology, IEA based on AKT2 (Hsa)
- R02F2.1 (Cyclin-like domain-containing protein): implicated via orthology, IEA based on CCNG1 (Hsa)
- kin-32 (Inactive tyrosine-protein kinase kin-32): marker via orthology, IEA based on PTK2 (Hsa)
- pak-1 (Serine/threonine-protein kinase pak-1): marker via orthology, IEA based on PAK1 (Hsa)
- pkc-3 (Protein kinase C-like 3): implicated via orthology, IEA based on aPKC (Dme) | marker via orthology, IEA based on PRKCI (Hsa)
- akt-2 (Serine/threonine-protein kinase akt-2): implicated via orthology, IEA based on AKT2 (Hsa)
- cri-2 (Putative metalloproteinase inhibitor tag-225): marker via orthology, IEA based on TIMP4 (Hsa)
- ceh-33 (Homeobox protein ceh-33): marker via orthology, IEA based on SIX1 (Hsa)
- zmp-5 (Peptidase metallopeptidase domain-containing protein): implicated via orthology, IEA based on MMP13 (Hsa) | marker via orthology, IEA based on MMP13 (Hsa)
- picd-1 (Pry-1 Interacting and CABIN1 Domain containing): implicated via orthology, IEA based on CABIN1 (Hsa)
- zmp-6 (Peptidase metallopeptidase domain-containing protein): marker via orthology, IEA based on MMP13 (Hsa) | implicated via orthology, IEA based on MMP13 (Hsa)
- ceh-34 (Homeobox protein ceh-34): marker via orthology, IEA based on SIX1 (Hsa)
- tig-2 (TGF-beta family profile domain-containing protein): marker via orthology, IEA based on BMP7 (Hsa)
- hda-2 (Putative histone deacetylase 2): marker via orthology, IEA based on HDAC3 (Hsa)
- cav-2 (Caveolin-2): marker via orthology, IEA based on CAV1 (Hsa)
- ced-3 (Cell death protein 3 subunit p17): implicated via orthology, IEA based on CASP6 (Hsa)
- rho-1 (Ras-like GTP-binding protein rhoA): marker via orthology, IEA based on RHOC (Hsa); IEA based on RHOA (Hsa)
- dbl-1 (Protein dbl-1): marker via orthology, IEA based on BMP7 (Hsa)
- cye-1 (G1/S-specific cyclin-E): marker via orthology, IEA based on Ccne1 (Rno)
- sek-1 (Dual specificity mitogen-activated protein kinase kinase sek-1): implicated via orthology, IEA based on MAP2K6 (Hsa)
- par-4 (Serine/threonine-protein kinase par-4): implicated via orthology, IEA based on STK11 (Hsa)
- pkc-2 (Protein kinase C;Protein kinase C-like 2): marker via orthology, IEA based on PRKCA (Hsa)
- F30F8.9 (Letm1 RBD domain-containing protein): marker via orthology, IEA based on LETMD1 (Hsa)
- ndk-1 (Nucleoside diphosphate kinase): marker via orthology, IEA based on NME2 (Hsa)

Further genes annotated to more specific terms (7):
cyp-44A1, daf-18, let-526, mkk-4, ncam-1, sek-6, svh-5
